Organism: Homo sapiens
Source: Probes & Drugs

Targets (5):
- KMT2A (lysine methyltransferase 2A): biochemical pActivity 4.4
- MAPT (microtubule associated protein tau): biochemical pActivity 4.88
- MCL1 (MCL1 apoptosis regulator, BCL2 family member): biochemical pActivity 5.93
- MEN1 (menin 1): biochemical pActivity 4.4
- MAPK1 (mitogen-activated protein kinase 1): biochemical pActivity 6.2

Compound: PD228669
